# Agammaglobulinemia, non-Bruton type

Organism: Homo sapiens
Source: DisGeNET, curated associations
Class: Disease or Syndrome

Associated genes (8):
- CD79A (CD79a molecule): score 0.30; ORPHANET; 1 papers
- CD79B (CD79b molecule): score 0.30; ORPHANET; 2 papers
- IGHM (immunoglobulin heavy constant mu): score 0.30; ORPHANET; 1 papers
- IGLL1 (immunoglobulin lambda like polypeptide 1): score 0.30; ORPHANET; 1 papers
- PIK3R1 (phosphoinositide-3-kinase regulatory subunit 1): score 0.30; ORPHANET; 1 papers
- TCF3 (transcription factor 3): score 0.30; ORPHANET; 1 papers
- BLNK (B cell linker): score 0.30; ORPHANET; 1 papers
- LRRC8A (leucine rich repeat containing 8 VRAC subunit A): score 0.30; ORPHANET; 1 papers

UMLS: C1832241
